Organism: Homo sapiens
Source: Harmonizome dataset Pathway Commons Protein-Protein Interactions
Set type: interacting protein
Association: protein-protein associations from low-throughput or high-throughput protein-protein interaction data
Measurement: association by data aggregation

Genes (31):
E2F1 RPL21 SSR4 RB1 NENF CDH2 RPL3 RPL8 RPS3A TUFM MAX PC ILF3 ANXA5 FBXO6 UBC MATR3 SUPT5H MRPL58 CALU MRPL23 MYC MRPL49 ILF2 RPS26
RPS16 BAG3 IARS2 MTHFD1 SPTAN1 SARS2

Gene set: PPT2
palmitoyl-protein thioesterase 2. This gene encodes a member of the palmitoyl-protein thioesterase family. The encoded glycosylated lysosomal protein has palmitoyl-CoA hydrolase activity in vitro, but does not hydrolyze palmitate from cysteine residues in proteins. Alternative splicing results in multiple transcript variants. Read-through transcription also exists between this gene and the downstream EGFL8 (EGF-like-domain, multiple 8) gene. [provided by RefSeq, Feb 2011] (NCBI Entrez Gene Database, 9374)
Link: http://www.ncbi.nlm.nih.gov/gene/9374
